# resistance to chemicals: decreased (methylmercury chloride)

Organism: Saccharomyces cerevisiae S288C
Source: Saccharomyces Genome Database phenotype annotations

Genes whose perturbation gives this phenotype (18):
- CTT1 (catalase T): null, classical genetics, sensitive to MeHg with an IC50 of 1.27 μM PMID:31672467
- DIG2 (Dig2p): null, heterozygous diploid, systematic mutation set PMID:24360837
- GFA1 (glutamine--fructose-6-phosphate transaminase (isomerizing) GFA1): null, heterozygous diploid, systematic mutation set PMID:24360837
- GPM3 (phosphoglycerate mutase family protein GPM3): null, heterozygous diploid, systematic mutation set PMID:24360837
- GPX1 (glutathione peroxidase GPX1): null, classical genetics, sensitive to MeHg with an IC50 of 2.02 μM PMID:31672467
- GSH1 (glutamate--cysteine ligase): null, classical genetics, sensitive to MeHg with an IC50 of 1.04 μM PMID:31672467
- MRPL37 (mitochondrial 54S ribosomal protein mL54 MRPL37): null, homozygous diploid, systematic mutation set PMID:24360837
- MSN2 (stress-responsive transcriptional activator MSN2): overexpression, classical genetics PMID:15796894
- POP1 (ribonuclease P/MRP protein subunit POP1): null, heterozygous diploid, systematic mutation set PMID:24360837
- PRX1 (thioredoxin peroxidase PRX1): null, classical genetics, sensitive to MeHg with an IC50 of 1.34 μM PMID:31672467
- SAP4 (Sap4p): null, homozygous diploid, systematic mutation set PMID:24360837
- SOD1 (superoxide dismutase SOD1): null, classical genetics, sensitive to MeHg with an IC50 of 1.46 uM PMID:31672467
- STB5 (Stb5p): null, homozygous diploid, systematic mutation set PMID:24360837
- TPM1 (tropomyosin TPM1): null, heterozygous diploid, systematic mutation set PMID:24360837
- TRX1 (thioredoxin TRX1): null, classical genetics, sensitive to MeHg with an IC50 of 2.00 μM PMID:31672467
- WHI2 (Whi2p): overexpression, classical genetics PMID:23208445
- YAP1 (DNA-binding transcription factor YAP1): null, classical genetics, sensitive to MeHg with an IC50 of 1.41 μM PMID:31672467
- YJL120W: null, homozygous diploid, systematic mutation set PMID:24360837

Parent terms: is a resistance to chemicals: decreased
